Organism: Sus scrofa
Source: Gene Ontology annotations
Aspect: biological process
Evidence codes: IEA electronic annotation

Genes annotated directly (2):
- ACE2 (angiotensin converting enzyme 2): involved in, IEA
- CLTRN (collectrin, amino acid transport regulator): involved in, IEA

GO term: positive regulation of L-proline import across plasma membrane
Any process that activates or increases the frequency, rate or extent of L-proline import across plasma membrane.
Identifier: GO:1905737
Parent terms: is a positive regulation of proline import across plasma membrane; is a regulation of L-proline import across plasma membrane
Regulates: positively regulates L-proline import across plasma membrane
